# truncated loop of Henle

Organism: Mus musculus
Source: Mouse Genome Informatics, Mammalian Phenotype annotations of single-gene genotypes

failure of the developing loop of Henle to elongate and extend into the medullary zone of the kidney

Genes whose perturbation gives this phenotype (1):
- Pou3f3 (POU domain, class 3, transcription factor 3): Pou3f3<tm1Tno>/Pou3f3<tm1Tno> PMID:12925600

Identifier: MP:0011345
Synonyms: truncated ansa nephroni
Parent terms: is a abnormal loop of Henle morphology
